Organism: Homo sapiens
Source: DisGeNET, all sources
Class: Disease or Syndrome

Score 0.3 or more (3):
- DDIT3 (DNA damage inducible transcript 3)
- NR3C1 (nuclear receptor subfamily 3 group C member 1)
- MMP1 (matrix metallopeptidase 1)

Score below 0.1, mostly text-mined (3):
PLXNA2, SLC7A7, HEYL

Disease: Glaucoma, Suspect
UMLS: C0017614
